Organism: Homo sapiens
Source: DGIdb

Targets (11):
- ATXN2 (ataxin 2): DTC
- EHMT2 (euchromatic histone lysine methyltransferase 2): DTC
- GFER (growth factor, augmenter of liver regeneration): DTC
- GLP1R (glucagon like peptide 1 receptor): DTC
- GMNN (geminin DNA replication inhibitor): DTC
- HSP90AA1 (heat shock protein 90 alpha family class A member 1): DTC
- IDH1 (isocitrate dehydrogenase (NADP(+)) 1): DTC
- KAT2A (lysine acetyltransferase 2A): DTC
- KDM4A (lysine demethylase 4A): DTC
- SMAD3 (SMAD family member 3): DTC
- VDR (vitamin D receptor): DTC

Compound: PYRITHIONE
